# hsa-miR-889-3p

Organism: Homo sapiens
Source: DIANA-TarBase v9

Targets supported by HITS-CLIP (18):
MLH3, DNAJB11, UBR1, SLC6A15, AFF3, BRWD1, PALM2AKAP2, ATRX, ARID3A, KCMF1, SON, EIF4G2, GABRA1, KLHL7, TPT1, STX12, ENSG00000269242, USP9X

Targets supported by qCLASH (1):
TUBB4B
